Phenotype: muscle cell of abdominal 4 dorsal acute muscle 1
Species: Drosophila melanogaster
Database: FlyBase phenotype annotations (phenotypic class, or the anatomical structure affected)
Description: Any muscle cell (FBbt:00005074) that is part of some abdominal 4 dorsal acute muscle 1 (FBbt:00058588).
Identifier: FBbt:00000775
Synonyms: A4 DA1 cell
Parent terms: is a muscle cell of A1-7 dorsal acute muscle 1; is a abdominal 4 dorsal acute muscle cell; part of abdominal 4 dorsal acute muscle 1

Genes whose perturbation gives this phenotype (10):
- Egfr (Epidermal growth factor receptor): Egfr<f1> PMID:9570772
- eve (even skipped): eve<1> PMID:10375513
- htl (heartless): htl<80> PMID:9187139
- insc (inscuteable): insc<P49> PMID:9450926
- N (Notch): N<icd.hs> PMID:9739121
- numb (numb): numb<S52F> PMID:16139215; numb<15> PMID:16139215; numb<1> PMID:9428422; 4 more
- rho (rhomboid): rho<7M43> PMID:9570772
- spi (spitz): spi<1> PMID:10375513; spi<1> PMID:9570772
- vn (vein): vn<10567> (precursor) PMID:10349622; vn<L6> (precursor) PMID:10349622
- wg (wingless): wg<l-12> PMID:9621428
